Organism: Caenorhabditis elegans
Source: Alliance of Genome Resources disease annotations
Evidence codes: IEA electronic annotation

Associated genes (5):
- ctl-3 (Catalase): marker via orthology, IEA based on CAT (Hsa)
- ctl-1 (Catalase-2): marker via orthology, IEA based on CAT (Hsa)
- tra-3 (Calpain-5): implicated via orthology, IEA based on CAPN5 (Hsa)
- let-756 (Protein let-756): marker via orthology, IEA based on FGF2 (Hsa)
- ctl-2 (Peroxisomal catalase 1): marker via orthology, IEA based on CAT (Hsa)

Disease: neovascular inflammatory vitreoretinopathy
A retinal and vitreous disease characterized by ocular inflammation, vascular dropout, large spots of hyperpigmentation, neovascularization of the peripheral and posterior retina, vitreous hemorrhage, and retinal detachment that has material basis in heterozygous mutation in the CAPN5 gene on chromosome 11q13.5.
Identifier: DOID:9719
Synonyms: ADNIV; CAPN5-RELATED CONDITION; neovascular inflammatory vitreoretinopathies; neovascular inflammatory vitreoretinopathy, autosomal dominant; proliferative vitreoretinopathies; proliferative vitreoretinopathy
Parent terms: is a retinal disease; is a vitreous disease
